NARATRIPTAN
Homo sapiens, Probes & Drugs

Targets (5):
- HTR1B (5-hydroxytryptamine receptor 1B): agonist, partial agonist; biochemical pActivity 8.1; drug target
- HTR1E (5-hydroxytryptamine receptor 1E): agonist; biochemical pActivity 7.7
- HTR1F (5-hydroxytryptamine receptor 1F): agonist; biochemical pActivity 8.2
- HTR1A (5-hydroxytryptamine receptor 1A): agonist; biochemical pActivity 7.35
- HTR1D (5-hydroxytryptamine receptor 1D): agonist; biochemical pActivity 8.7
